familial cold autoinflammatory syndrome 3
Drosophila melanogaster, Alliance of Genome Resources disease annotations

A familial cold autoinflammatory syndrome characterized by autosomal dominant inheritance of development of cutaneous urticaria, erythema and pruritus in response to cold exposure with. FCAS3 has material basis in heterozygous deletion within the PLCG2 gene on chromosome 16q.

Identifier: DOID:0090064
Synonyms: FACU; familial atypical cold urticaria; FCAS3; phospholipase C gamma 2-associated antibody deficiency and immune dysregulation; PLAID; PLCG2-associated antibody deficiency and immune dysregulation
Parent terms: is a autosomal dominant disease; is a familial cold autoinflammatory syndrome; is a urticaria
Evidence codes: IEA electronic annotation

Associated genes (1):
- sl (small wing): implicated via orthology, IEA based on PLCG2 (Hsa)
